epidermolytic palmoplantar keratoderma, 1
Homo sapiens, GenCC gene-disease validity submissions

Identifier: MONDO:0007758

Genes (2):
- KRT1 (keratin 1): supportive (autosomal dominant, Orphanet) PMID:16439967
- KRT9 (keratin 9): definitive (autosomal dominant, Ambry Genetics); strong (autosomal dominant, Genomics England PanelApp); strong (autosomal dominant, Labcorp Genetics (formerly Invitae)) PMID:8647270 PMID:10632938; strong (autosomal dominant, PanelApp Australia) PMID:7512862 PMID:29044727; 1 more
